Organism: Homo sapiens
Source: Harmonizome dataset KEA Substrates of Kinases
Set type: kinase
Association: substrate-kinase associations from low-throughput or high-throughput phosphoproteomics data
Measurement: association by data aggregation

Genes (3):
- EGFR (epidermal growth factor receptor)
- SRC (SRC proto-oncogene, non-receptor tyrosine kinase)
- INSR (insulin receptor)

Gene set: PTPRA
protein tyrosine phosphatase, receptor type, A. The protein encoded by this gene is a member of the protein tyrosine phosphatase (PTP) family. PTPs are known to be signaling molecules that regulate a variety of cellular processes including cell growth, differentiation, mitotic cycle, and oncogenic transformation. This PTP contains an extracellular domain, a single transmembrane segment and two tandem intracytoplasmic catalytic domains, and thus represents a receptor-type PTP. This PTP has been shown to dephosphorylate and activate Src family tyrosine kinases, and is implicated in the regulation of integrin signaling, cell adhesion and proliferation. Three alternatively spliced variants of this gene, which encode two distinct isoforms, have been reported. [provided by RefSeq, Jul 2008] (NCBI Entrez Gene Database, 5786)
Link: http://www.ncbi.nlm.nih.gov/gene/5786
